# signaling adaptor activity

Organism: Candida albicans SC5314
Source: Gene Ontology annotations
Aspect: molecular function
Evidence codes: IBA biological aspect of ancestor; IEA electronic annotation

The binding activity of a molecule that brings together two or more molecules in a signaling pathway, permitting those molecules to function in a coordinated way. Adaptor molecules themselves do not have catalytic activity.

Genes annotated directly (2):
- CAALFM_C307110WA (uncharacterized protein): enables, IBA
- CAALFM_CR01130WA (uncharacterized protein): enables, IEA; IBA

Genes annotated directly: enables, IEA (5):
CAALFM_C208380CA, TEM1, CAALFM_C112430WA, DDC1, RHO1

Further genes annotated to more specific terms (5):
CST5, SPA2, KIS2, KIS1, STE4

Identifier: GO:0035591
Synonyms: signaling protein recruiting activity; signalling adaptor activity
Parent terms: is a protein-macromolecule adaptor activity
Child terms with annotated genes: MAP kinase scaffold activity (2); signaling receptor complex adaptor activity (3)
